# PMC11274344__F6

Organism: Homo sapiens
Source: Harmonizome dataset PFOCR Pathway Figure Associations 2024
Set type: pathway
Association: protein-pathway associations extracted from figures in published literature
Measurement: association by literature curation

The cancer antioxidant regulation system in therapeutic resistance and scientific questions to be solved (Pathway Figure Optical Character Recognition, )

Genes (22):
- ALDH1L1 (aldehyde dehydrogenase 1 family member L1)
- GCLC (glutamate-cysteine ligase catalytic subunit)
- GCLM (glutamate-cysteine ligase modifier subunit)
- GLS (glutaminase)
- GLUD1 (glutamate dehydrogenase 1)
- GSR (glutathione-disulfide reductase)
- GSS (glutathione synthetase)
- HSF1 (heat shock transcription factor 1)
- IDH1 (isocitrate dehydrogenase (NADP(+)) 1)
- IDH2 (isocitrate dehydrogenase (NADP(+)) 2)
- KEAP1 (kelch like ECH associated protein 1)
- KRAS (KRas proto-oncogene, GTPase)
- ME1 (malic enzyme 1)
- ME2 (malic enzyme 2)
- ME3 (malic enzyme 3)
- MTHFD1 (methylenetetrahydrofolate dehydrogenase, cyclohydrolase and formyltetrahydrofolate synthetase 1)
- MTHFD2 (methylenetetrahydrofolate dehydrogenase (NADP+ dependent) 2, methenyltetrahydrofolate cyclohydrolase)
- NADK2 (NAD kinase 2, mitochondrial)
- NNT (nicotinamide nucleotide transhydrogenase)
- SLC1A5 (solute carrier family 1 member 5)
- SLC6A9 (solute carrier family 6 member 9)
- SLC7A11 (solute carrier family 7 member 11)

Study: PMC11274344
Link: https://pfocr.wikipathways.org/figures/PMC11274344__F6.html
